cardiovirus A1: curated Gene Ontology annotations
Source: UniProt-GOA
Evidence codes: IDA direct assay; ISS sequence or structural similarity

symbiont-mediated activation of host autophagy (biological process, GO:0039520)
- Q66765 (Genome polyprotein): involved in, ISS

symbiont-mediated suppression of host cytoplasmic pattern recognition receptor signaling pathway via inhibition of RIG-I activity (biological process, GO:0039540)
- Q66765: involved in, IDA PMID:19628239

symbiont-mediated suppression of host mRNA export from nucleus (biological process, GO:0039522)
- Q66765: involved in, IDA PMID:26492198; involved in, IDA PMID:26115166; involved in, IDA PMID:20881039

symbiont-mediated suppression of host translation (biological process, GO:0039604)
- Q66765: involved in, IDA PMID:12921995

host cell cytoplasmic vesicle membrane (cellular component, GO:0044162)
- Q66765: located in, ISS
